Set: NH6
Species: Homo sapiens
Database: Harmonizome dataset CCLE Cell Line Gene Expression Profiles
Description: A immortal human cell line cell that has the characteristics: Human cell line derived from neroblastoma of adrenal gland. TKG0468(Deposited from Tohoku Univ.). (Cell Line Ontology, CLO_0050089)
Set type: cell line
Association: gene-cell line associations by differential expression of gene across cell lines
Measurement: gene expression by microarray

High expression (444):
THADA, CYRIA, PLXNA4, TSIX, LRRN3, PRPH, MCRIP1, LINGO2, LOC339975, VIP, SORCS1, SCN3B, FRRS1L, TVP23A, KLHL13, GRM7, SLC6A2, MARCHF11, LRRTM2, ACTL6B, GARNL3, RNF112, HMBOX1, NRSN1, RPS23,
LOC401176, ZCCHC18, CHRNA3, DPYSL4, PCDHB14, FEV, RBMS3, SLC10A4, MAOA, H3-3B, DDX1, LOC100379224, TMEM151B, DBH, STMN4, GUCA1A, KIAA0825, ELAVL4, RIMBP2, TENM4, MEIS2, PHOX2A, TTL, SIX3, PCDHB10,
PDZD4, HAND2-AS1, IP6K1, CBX2, C11orf96, CCNI, TMOD1, GAL3ST3, ARHGAP36, DLGAP2, ARC, RBMY2FP, GPRASP1, NUDT10, C2orf68, TCEAL7, NBEA, PIRT, IGLON5, DNAJB5, STMN2, ZNF599, GABPB1-IT1, WDR86, LOC283731,
NHLH2, HTN3, SYN2, FGF10, GALR1, SHD, NCAN, WDR82, TLX2, ALK, NAALAD2, SPEM1, PPP2R2B, SOX11, ISL1, ZSCAN9, TTC28, ARK2C, ZFHX3, MATCAP1, FBLL1, ZFP37, ZNF660, POMK, SNAP91,
MAB21L1, GFRA2, PHOX2B, NPY, GRIA3, JPT1, HPF1, CYP21A2, CEP44, SRSF12, ZNF300, PCDHA9, MEIS3, TSPYL4, GPR22, RTN1, TTC9B, RIPPLY2, DCHS1, NRG3, NNAT, RNF150, DCLK1, KIF26A, NPAS4,
ASTN1, SKA2, COX11, ZNF536, TMEM108, PRIMA1, PCDHB9, MAPK7, HAND2, CTNNA2, ATAT1, ERVV-1, PAK3, ZNF398, GFRA3, THSD7A, MYCNOS, WDR47, MIR99AHG, CBLL2, ADAM29, BPTF, EXOC4, TMEM169, MTNR1B,
GDAP1L1, ZFTA, ADGRB3, KHDRBS3, ZNF48, RBFOX2, PTCHD1, SBF2, MYT1L, LRP3, ST6GAL2, EML5, RUNX1T1, POPDC2, PRUNE2, ZNF471, SGIP1, MMD, CHD9, GATA3, HAND1, SBK1, SYT1, TRIM36, ISLR2,
PRSS12, UNK, SPAG9, ZFP1, CEP68, HECTD4, PJA1, ZNF112, SMG7-AS1, SULT1B1, LOC400692, KIAA1549, MAB21L2, USP6, NPY2R, FAM163A, KLHL25, LMO1, P2RX3, ADCYAP1R1, GNG3, H2BC1, REEP1, ACRV1, MTCL3,
PCSK1N, ICA1, SULT1E1, SCN11A, SLC7A14, RALGDS, RNF144A, C14orf132, DCX, HTN1, INSM2, ZBED5, ZNF821, LHFPL4, RUNDC3B, SLIT3, CLVS2, ST8SIA2, PRND, ASIC4, OLFM3, ATP6V1G2, ZSCAN12, ZNF704, MYCN,
SETMAR, PAK5, TTBK1, LINC01963, CLIP3, CHRM2, SLC1A2, NXPH2, LUC7L, ZFHX2, KCTD6, SLC18A3, ATP7A, STX1B, FAM131B, GARIN3, MBTD1, GPR19, ZNF248, RPH3A, ZNF629, ZNF547, CCDC3, TWIST1, KIF5C,
SNRNP35, NLGN4X, PCOLCE, GPR173, HCRT, RIT2, YPEL4, LRTM3, EGR4, PAFAH1B3, CENPV, PM20D1, INA, DRP2, MTNAP1, TMSB15A, OR1A1, FAXC, UNC5B, TEX22, PABPC5, SATB1, CRACD, LAG3, SYTL4,
DACT3, FAM13A, C14orf39, HFM1, MTMR9, PAXBP1-AS1, EFNB3, LYSMD4, TTC3, HTR1E, NDUFC2, PPM1D, JPH4, SRSF7, ZSCAN21, STOX2, LAMTOR3, UTP14C, PLD5, ELAVL3, SH3GL3, CERK, JAM2, NAP1L5, ITGAD,
AAK1, CEP95, IFNA16, SRRM4, ATCAY, KCNAB1, DGKI, UMOD, SULT4A1, ADAMTS17, GAP43, ZNF540, HDX, EPM2AIP1, LRRTM4, ZNF195, ZNF627, MEIS1, GRK3, MSANTD4, MC4R, LOC100652824, FOXC1, BSN, FAM215A,
NTRK3, PCDHA5, NPB, MAPT, SYT11, KRTAP5-9, UNC79, LRRTM1, SPHKAP, DPP6, RAPGEF6, FZD3, ZAR1, CUX2, TUBB2B, MAP6, ENPP2, STRADA, FOXO3, NRXN2, PHF21B, NDN, CASTOR3P, APC2, TMEM35A,
UNC80, SYN1, GALNT16, DMTF1, SEPTIN3, TFAP2B, SERP2, DNAJC18, PARP6, ARHGAP33, ZNF711, ZNF667, NT5DC2, GRIA1, CDKL3, EIF1B, ZNF555, PCDHGA1, KCNT2, ZNF781, ZNF497, DDX25, ST6GALNAC5, ZNF250, CRMP1,
PCDHB12, GPR88, UBQLN2, ODAM, GRIA2, SCN7A, OR14J1, UNC5A, ZNF682, XIST, FKSG29, CELF5, ZNF300P1, DOK6, TBX3, CNTN2, GRK4, SMAD9, SGSM1, FAM66C, ZNF573, C6orf163, PCDHAC1, UNC5C, FAM8A1,
CACNA1B, LRRC4B, FBXO8, TMSB15B, GJD2, NSG2, TMEM8B, MRAP2, GLCCI1, SNAP25, BRIP1, SARAF, PHYHIPL, ZMIZ1, HDGFL3, CCDC177, PANK3, TRIM24, EDNRA, ATL1, SYT9, CDKN1B, VEZF1, MIR4453HG, PCDHB4,
FAT3, CNTFR, DCAF7, SLC29A4, FAM124A, TIMP2, SLC7A13, COL6A6, GPRASP3, FKBP7, PDE2A, NXPH1, LENEP, RADIL, CHRNB4, ZDHHC15, CHRM1, BEGAIN, MEX3A

Low expression (326):
MECR, TSR1, GPATCH3, NPAS1, TAC4, SDHB, NRDC, AK2, NOC2L, CTDNEP1, DCUN1D1, BAIAP2L2, EMC1, RREB1, PEF1, GJB1, GPBP1L1, RNF19B, AVL9, MRPL37, NOTCH1, AKIRIN1, VCPIP1, MTF1, HIVEP1,
C16orf89, WRAP73, TAF12, MARCO, IRF3, DHDDS, PEX10, MT1M, ZMPSTE24, UBE4B, KPNA6, MIR205HG, LARP4, NFYC, NFS1, KIAA0319L, ITCH, WASF2, SNIP1, CPT2, ARFGEF2, TUBA4A, LINC00545, EFCAB14, PFN1,
MED18, DNAJC16, PLEKHF2, EFHD2, MYBBP1A, KLHL36, ATAD3A, SNHG3, TXNDC12, IFT25, SERPINF2, PPCS, LNPEP, CMPK1, CLMB, AP5B1, HDAC1, DCAF6, PPP3R1, MRPS15, UNC93B1, MED8, TRIM56, ELL, TMEM256,
TRIT1, AIRIM, B4GALT1, SSU72, ELOVL1, TMEM50A, TIFA, PIGV, TMEM102, TMEM248, TRAPPC3, EIF3I, CNOT11, NADK2, ANKS4B, RAD9B, PITHD1, ZDHHC23, STYX, MTOR, ZNF593, SCP2, DERL2, WIPF2, CD164,
MRPS16, GPN2, CBLIF, CD2AP, EBNA1BP2, AKAP4, TCFL5, MED11, PUSL1, STX3, ZGPAT, SPI1, TMEM234, STK40, HCCS, UFL1, ABCF3, SLC4A9, HMGCL, PRKCD, UHMK1, NECAP2, VASP, STK32A, TSLIG1,
TMEM53, MT1X, SKAP1, RAD51B, MAFK, GMPPA, PFDN6, SLC18B1, STX7, SSR1, CYB5R5, SRRM1, MOB1A, TM9SF4, PAFAH2, ATP5IF1, SLC50A1, CDK8, SIPA1, AGPAT2, NACC2, TRAM1, SZT2, CC2D1B, NADK,
CAPS2, IFI30, TXLNA, CAP1, NAA20, CYB561A3, SNRNP48, TPCN1, CYBB, RAB29, MRPL2, IARS2, PSMD5, TBC1D26, NUP98, FLII, TXNDC11, YIPF1, LOC339298, ERO1A, ENO1-AS1, RPS6KB2, ZC3HAV1L, ARF6, PPP6R1,
MRPL13, SYCP1, DAPK2, SLC45A4, NAT8B, SZRD1, IL36R, GALE, PROX2, KREMEN2, OR52D1, SNHG12, DPP10, TNFRSF10C, NRAS, ARFGEF1, FHIP1B, PARP10, PYCR2, MLH3, BRMS1, ATL3, LINC00339, NHERF1, ACADVL,
LSM10, MFN2, MBNL1, ADPRS, SELENOT, EMC6, NUDC, SUPT5H, PI4K2B, RER1, SS18, PSMB2, HECTD3, TXNDC17, SLC15A3, SUCLG2, C5orf22, PPT1, PKDREJ, NEMP2, TMEM267, EPS15, PPIE, GFPT1, A4GALT,
SULT2B1, DDOST, ELK4, IPO8, RBP7, MCU, PITPNA, PMM2, SNORA61, TRIM21, EXOC3, MRM1, KLHL21, F10, TEP1, LRRC42, TMEM87B, ALB, PRDX1, LPCAT3, GLTPD2, C1orf174, MKNK1, PIGO, PTGDR2,
SLC66A1, ZBTB48, EYA3, TMUB1, PRKAA1, NUDT22, NPC1, F11R, PCNX3, NBEAL1, PLEKHM2, UBR4, COQ10B, SNAP23, SDF4, TMX1, ATP6V1C1, RMDN1, TPRG1L, SLC25A47, RABGAP1L, KIAA2013, AGTRAP, SLC33A1, RPS6KA1,
RASSF7, NHSL1, TOR1AIP1, DPH6, AA06, LRRC47, CDC20, TSGA10, CMA1, RAB21, MOV10, PGAP6, ATF7, ODF2, MFN1, OTUD5, ZDHHC18, IRAK4, YRDC, CATSPERT, UCP1, NEK9, TRIML2, NIPAL3, GOLPH3,
FOXJ3, IL17RA, M6PR, ATF6, ECE1, ZNF106, TMED2, MOCS3, STX16, PARN, ANXA7, ACTR3, ABHD15, MUL1, PFKL, ALKBH5, DCPH1, ARRDC2, SLC30A6, FAM199X, NUDT14, YARS1, TIMM29, C1QBP, RNF6,
ELF4
